Organism: Bos taurus
Source: Gene Ontology annotations
Aspect: biological process
Evidence codes: IEA electronic annotation; ISS sequence or structural similarity

Genes annotated directly (2):
- HES1 (hes family bHLH transcription factor 1): involved in, IEA; ISS
- NOTCH1 (notch receptor 1): involved in, IEA

GO term: negative regulation of glial cell proliferation
Any process that stops or decreases the rate or extent of glial cell proliferation.
Identifier: GO:0060253
Parent terms: is a negative regulation of cell population proliferation; is a negative regulation of gliogenesis; is a regulation of glial cell proliferation
Regulates: negatively regulates glial cell proliferation
